GO term: regulation of systemic arterial blood pressure mediated by a chemical signal
Species: Gallus gallus
Database: Gene Ontology annotations
Description: The regulation of blood pressure mediated by biochemical signaling: hormonal, autocrine or paracrine.
Identifier: GO:0003044
Synonyms: blood pressure regulation mediated by a chemical signal
Parent terms: is a regulation of systemic arterial blood pressure
Child terms with annotated genes: regulation of systemic arterial blood pressure by hormone (17); regulation of systemic arterial blood pressure by norepinephrine-epinephrine (2)
Aspect: biological process
Evidence codes: IEA electronic annotation

Genes annotated directly (1):
- SLC2A5 (solute carrier family 2 member 5): involved in, IEA

Further genes annotated to more specific terms (19):
A0A8V0YDX3, ACE, ADRB1, AGT, AGTR1, AGTR2, ANPEP, ATP6AP2, CORIN, ECE1, EDN2, EDN3, EDNRB, ENPEP, NOS3, PRCP, PREP, REN, SERPINF2
